# LRRC4

Organism: Homo sapiens
Source: Harmonizome dataset Pathway Commons Protein-Protein Interactions
Set type: interacting protein
Association: protein-protein associations from low-throughput or high-throughput protein-protein interaction data
Measurement: association by data aggregation

leucine rich repeat containing 4. This gene is significantly downregulated in primary brain tumors. The exact function of the protein encoded by this gene is unknown. [provided by RefSeq, Jul 2008] (NCBI Entrez Gene Database, 64101)

Genes (44):
- AGO2 (argonaute RISC catalytic component 2)
- AGO3 (argonaute RISC catalytic component 3)
- ATP1A3 (ATPase Na+/K+ transporting subunit alpha 3)
- C1QBP (complement C1q binding protein)
- CLNS1A (chloride nucleotide-sensitive channel 1A)
- COXFA4 (cytochrome c oxidase associated subunit FA4)
- DHCR7 (7-dehydrocholesterol reductase)
- DICER1 (dicer 1, ribonuclease III)
- EEF1A1 (eukaryotic translation elongation factor 1 alpha 1)
- EIF4B (eukaryotic translation initiation factor 4B)
- EMD (emerin)
- GCN1 (GCN1 activator of EIF2AK4)
- HNRNPF (heterogeneous nuclear ribonucleoprotein F)
- HSP90AB1 (heat shock protein 90 alpha family class B member 1)
- HSPA9 (heat shock protein family A (Hsp70) member 9)
- HSPD1 (heat shock protein family D (Hsp60) member 1)
- IPO4 (importin 4)
- IPO8 (importin 8)
- IPO9 (importin 9)
- MYCBP (MYC binding protein)
- NTNG1 (netrin G1)
- NTNG2 (netrin G2)
- OTOP2 (otopetrin 2)
- OXA1L (OXA1L mitochondrial inner membrane insertase)
- PSMD3 (proteasome 26S subunit, non-ATPase 3)
- RBM10 (RNA binding motif protein 10)
- RPL23 (ribosomal protein L23)
- RPL38 (ribosomal protein L38)
- RPS20 (ribosomal protein S20)
- RPS27 (ribosomal protein S27)
- RUVBL1 (RuvB like AAA ATPase 1)
- RUVBL2 (RuvB like AAA ATPase 2)
- SLC25A13 (solute carrier family 25 member 13)
- SLC25A3 (solute carrier family 25 member 3)
- SLC25A5 (solute carrier family 25 member 5)
- SLC25A6 (solute carrier family 25 member 6)
- SLC7A9 (solute carrier family 7 member 9)
- SPP1 (secreted phosphoprotein 1)
- SSR4 (signal sequence receptor subunit 4)
- TAB1 (TGF-beta activated kinase 1 (MAP3K7) binding protein 1)
- TARBP2 (TARBP2 subunit of RISC loading complex)
- TMEM33 (transmembrane protein 33)
- TNRC6B (trinucleotide repeat containing adaptor 6B)
- WDR77 (WD repeat domain 77)

Link: http://www.ncbi.nlm.nih.gov/gene/64101
